GO term: magnesium ion transport
Species: Homo sapiens
Database: Gene Ontology annotations
Description: The directed movement of magnesium (Mg) ions into, out of or within a cell, or between cells, by means of some agent such as a transporter or pore.
Identifier: GO:0015693
Parent terms: is a metal ion transport
Child terms with annotated genes: magnesium ion transmembrane transport (20)
Aspect: biological process
Evidence codes: IBA biological aspect of ancestor; IDA direct assay; IEA electronic annotation; IGI genetic interaction; IMP mutant phenotype; ISS sequence or structural similarity

Genes annotated directly (8):
- CNNM4 (cyclin and CBS domain divalent metal cation transport mediator 4): involved in, IBA
- MAGT1 (magnesium transporter 1): acts upstream of or within, IMP PMID:19717468
- MMGT1 (membrane magnesium transporter 1): involved in, ISS
- NIPA2 (NIPA magnesium transporter 2): involved in, IMP PMID:25347071; IEA; IBA
- SLC41A1 (solute carrier family 41 member 1): involved in, IDA PMID:18367447; IMP PMID:22031603; IDA PMID:23661805; IDA PMID:23976986
- SLC41A2 (solute carrier family 41 member 2): involved in, IDA PMID:16984228; IEA
- TRPM7 (transient receptor potential cation channel subfamily M member 7): involved in, IDA PMID:35561741
- TUSC3 (tumor suppressor candidate 3): acts upstream of or within, IMP PMID:19717468 | involved in, IGI with UniProtKB:Q08269 PMID:19717468

Genes annotated directly: involved in, IEA; IBA (5):
- NIPA1 (NIPA magnesium transporter 1)
- NIPAL1 (NIPA like domain containing 1)
- NIPAL2 (NIPA like domain containing 2)
- NIPAL3 (NIPA like domain containing 3)
- NIPAL4 (NIPA like domain containing 4)

Shown not to apply (1):
- TUSC3 : involved in, IGI with UniProtKB:Q08269 PMID:19717468

Further genes annotated to more specific terms (7):
- CLDN16 (claudin 16)
- CNNM2 (cyclin and CBS domain divalent metal cation transport mediator 2)
- MRS2 (magnesium transporter MRS2)
- SLC41A3 (solute carrier family 41 member 3)
- TMEM94 (transmembrane protein 94)
- TRPM6 (transient receptor potential cation channel subfamily M member 6)
- ZDHHC13 (zDHHC palmitoyltransferase 13)
